skeletal system morphogenesis
Rattus norvegicus, Gene Ontology annotations

The process in which the anatomical structures of the skeleton are generated and organized.

Identifier: GO:0048705
Synonyms: skeletal morphogenesis
Parent terms: is a animal organ morphogenesis; part of skeletal system development
Child terms with annotated genes: cartilage condensation (23); embryonic skeletal system morphogenesis (104); bone trabecula formation (9); bone morphogenesis (122)
Aspect: biological process
Evidence codes: IBA biological aspect of ancestor; IEA electronic annotation; ISO sequence orthology

Genes annotated directly (8):
- Tbx4 (T-box transcription factor 4): involved in, ISO
- Ankrd11 (ankyrin repeat domain 11): acts upstream of or within, ISO | involved in, IEA
- Lama5 (laminin subunit alpha 5): involved in, IEA; ISO
- Sh3pxd2b (SH3 and PX domains 2B): involved in, IEA; ISO
- Hoxd8 (homeobox D8): acts upstream of or within, ISO | involved in, IEA
- Rab33b (RAB33B, member RAS oncogene family): involved in, IEA; ISO
- Hhip (Hedgehog-interacting protein): involved in, ISO
- Hoxc8 (homeobox C8): acts upstream of or within, ISO | involved in, IEA

Genes annotated directly: acts upstream of or within, ISO (39):
Acvr2b Alx4 Arid5b Csrnp1 Fgr Fmn1 Hoxb2 Hoxb4 Hoxb8 Hyal2 Idua Lrp6 Mmp2 Myc Nkx3-2 Nle1 P2rx7 Pdgfra Pdgfrb Plekha1 Prkra Psen1 Recql4 Rflna Runx2
Ryk Schip1 Sgpl1 Sik3 Six1 Spef2 Tcf15 Tfap2a Tgfbr1 Tiparp Wdr48 Wwox Zfand5 Zfp950l8

Genes annotated directly: acts upstream of or within, ISO | involved in, IBA (5):
Col11a1, Col11a2, Col1a1, Col2a1, Rflnb

Genes annotated directly: involved in, IBA (4):
- Col5a1 (collagen type V alpha 1 chain)
- Col28a1 (collagen type XXVIII alpha 1 chain)
- Col3a1 (collagen type III alpha 1 chain)
- Col5a3 (collagen type V alpha 3 chain)

Genes annotated directly: involved in, IEA (4):
Megf8 Uncx Fgfr2 Shox2

Further genes annotated to more specific terms (208):
Acan, Acp5, Actn3, Alpl, Alx1, Alx3, Asxl2, Atf2, Atg9a, Axin2, Barx2, Bmi1, Bmp4, Bmp6, Bmp7, Bmpr1b, Bpnt2, Carm1, Cbs, Ccn2, Cdx1, Cer1, Chad, Chst11, Chsy1,
Cited2, Col10a1, Col13a1, Col27a1, Col9a1, Comp, Creld2, Csgalnact1, Cst5, Ctdspl2, Ctnnb1, Cyp26b1, Dhrs3, Dlg1, Dlx2, Dlx5, Dscaml1, Dspp, Dync2i1, Eif4a3, Enpp1, Ext1, Ext2, Eya1, Fbn2,
Fgf18, Fgf4, Fgf6, Fgf8, Fgfr3, Flvcr1, Fosl2, Foxc1, Foxc2, Foxn3, Frem1, Fuz, Galnt3, Gas1, Ghr, Glg1, Gli3, Gnas, Grhl2, Gsc, Gusb, Has2, Hoxa1, Hoxa11, Hoxa2,
Hoxa3, Hoxa4, Hoxa5, Hoxa7, Hoxa9, Hoxb1, Hoxb3, Hoxb7, Hoxb9, Hoxc11, Hoxc9, Hoxd10, Hoxd11, Hoxd3, Hoxd4, Hoxd9, Hspg2, Hyal1, Ifitm5, Ift140, Ift80, Igf1, Ihh, Inppl1, Insig1,
Insig2, Irx5, Lhx1, LOC100360522, LOC103692755, LOC134479587, Lrp5, Ltbp3, Ltf, Mapk14, Matn1, Mdfi, Med12, Mef2c, Mef2d, Men1, Mmp13, Mmp14, Mmp16, Msx1, Msx2, Mthfd1l, Mycn, Myf5, Nab1,
Nab2, Ndst1, Neurog1, Nfix, Nipbl, Nodal, Nog, Nppc, Npr2, Osr1, Osr2, Otor, Pappa2, Pax1, Pax5, Pcgf2, Pex7, Phospho1, Pkd1, Poc1a, Prrx1, Prrx2, Pthlh, Rab23, Rara,
Rarb, Rarg, Rdh10, Ripply1, Ripply2, Ror2, Rplp1, Satb2, Scube2, Scx, Serpinh1, Setd2, Sfrp1, Sfrp4, Six2, Six4, Ski, Slc39a1, Slc39a3, Smad2, Smad3, Smpd3, Sox11, Sox5, Sox6,
Sox9, Sp5, Stc1, Sulf1, Tbx1, Tbx15, Tbxt, Tek, Tgfb1, Tgfb2, Tgfb3, Tgfbr2, Thbs1, Thbs3, Thra, Tifab, Tlr4, Tmem107, Tmem119, Trip11, Trpv4, Tsku, Tulp3, Twist1, Twist2,
Vegfa, Wdr19, Wnt10b, Wnt7a, Wnt9a, Wnt9b, Zeb1, Zmpste24
